Organism: Candida albicans SC5314
Source: Gene Ontology annotations
Aspect: cellular component
Evidence codes: IEA electronic annotation

Genes annotated directly (3):
- SRP54: part of, IEA
- CAALFM_C403930CA: part of, IEA
- CAALFM_C101940CA: part of, IEA

Further genes annotated to more specific terms (4):
- CAALFM_C602470WA
- SEC65
- SCR1 (ncRNA)
- CAALFM_C306970WA

GO term: signal recognition particle
A complex of protein and RNA which facilitates translocation of proteins across membranes.
Identifier: GO:0048500
Parent terms: is a ribonucleoprotein complex; part of cytoplasm
Child terms with annotated genes: signal recognition particle, endoplasmic reticulum targeting (7)
